pentose catabolic process
Pseudomonas aeruginosa PAO1, Gene Ontology annotations

The chemical reactions and pathways resulting in the breakdown of a pentose, any monosaccharide with a chain of five carbon atoms in the molecule.

Identifier: GO:0019323
Synonyms: pentose breakdown; pentose catabolism; pentose degradation
Parent terms: is a pentose metabolic process; is a monosaccharide catabolic process
Child terms with annotated genes: xylulose catabolic process (1); D-ribose catabolic process (1)
Aspect: biological process
Evidence codes: IEA electronic annotation

Genes annotated directly (1):
- rpe (ribulose-phosphate 3-epimerase): involved in, IEA

Further genes annotated to more specific terms (2):
mtlY rbsK
